Organism: Mus musculus
Source: Gene Ontology annotations
Aspect: biological process
Evidence codes: IEA electronic annotation; ISS sequence or structural similarity

Genes annotated directly (1):
- Gas6 (growth arrest specific 6): involved in, ISS; IEA

GO term: negative regulation of renal albumin absorption
Any process that stops, prevents or reduces the frequency, rate or extent of renal albumin absorption.
Identifier: GO:2000533
Parent terms: is a negative regulation of multicellular organismal process; is a regulation of renal albumin absorption
Regulates: negatively regulates renal albumin absorption
